Transcription factor: KMT2B (lysine methyltransferase 2B)
Species: Homo sapiens
Database: ChEA3 tissue library, skin
Content: genes co-expressed with the factor in samples of this tissue

Co-expressed genes (300):
CLASRP GIGYF1 CIC SYMPK MAPK8IP3 ZNF316 SIN3B ANAPC2 REXO1 TNK2 SNRNP70 DNM2 NEURL4 ZMIZ2 FAM193B CAPN15 SRRM2 TMEM259 LENG8 ENGASE GAK ARHGAP33 DOT1L TEPSIN ARHGEF1
SGSM2 PPP1R12C ATXN2L ACAP3 PCNX3 ACIN1 EML3 PHRF1 TAF1C GRK2 PTPN23 SCRIB CPSF1 TELO2 NCOR2 ZSWIM8 ZNF512B RHOT2 SBF1 INTS1 PKD1 KMT2D TUBGCP6 HGS MTA1
PKD1P6 STRN4 PPP6R1 UPF1 DCAF15 USP20 SBNO2 FBRS TYK2 ULK1 CC2D1A SRRT ATP13A1 DGKZ SF1 CLUH PRRC2A CEP170B MAN2C1 MYO18A HDAC10 BAG6 ANO8 PLCG1 NUMA1
ATN1 NISCH SH3GLB2 KIFC2 AKT2 CASKIN2 LDB1 RAI1 TMEM94 CSNK1D NDOR1 INTS11 PLXNB1 MINK1 KAT2A CENPT PIEZO1 ATXN7L3 STARD3 POLR2A CCAR2 AKAP8L NPIPA1 TNPO2 SF3A2
FZR1 TBC1D9B MLLT6 MED25 MIB2 GGA3 KDM5C PKD1P1 MROH1 PPP6R2 CROCC CNOT3 KDM4B UBTF INPPL1 CPSF7 INF2 RTEL1 RP11-1212A22.1 SUPT6H MED15 PI4KA SUN2 LTBP4 CDC42BPB
MAP3K6 ZNF865 DGCR2 TRABD SCAP PPFIA3 BAZ2A RTEL1-TNFRSF6B D2HGDH CEP131 DOCK6 TNRC18 SCAF1 FBXL19 ZC3H3 MGRN1 PPP1R9B TAOK2 EDC4 USF2 AP5Z1 MAP2K7 HCFC1 WDTC1 ABHD17A
RALGDS MBD6 PLXNB2 SUPT5H RABL6 POLE MIGA2 SNRNP200 SMARCA4 SRCAP PFKL FAAP100 PRKCSH SEC16A PTBP1 SH2B1 RPTOR SKI EHBP1L1 DAZAP1 CTDP1 KHSRP PAK4 DENND4B CHERP
CACTIN DVL3 PITPNM2 EPN1 MARK2 NPEPL1 SETD1A CRTC2 LLGL1 GMIP RP11-958N24.1 BRF1 SAFB GTF3C1 PRKD2 MAU2 ZNF598 ABCA7 USP19 NPLOC4 XAB2 STK11 HSF1 FHIP2B AP2A1
NBEAL2 PILRB MAEA MLLT1 CNOT12 WIZ ULK3 EHMT1 SEPTIN5 RANBP3 INO80E ATG2A ZNF276 RANGAP1 ANKRD11 C1orf159 CIZ1 RP11-5A19.5 EXOC3 ZC3H18 RAVER1 MED24 DHX38 FBRSL1 MLXIP
RAB11FIP3 MYO9B SMG5 DGCR8 MADD RP11-2C24.9 ZNF646 SREBF2 SF3A1 RECQL5 U2AF2 SAMD4B ANKRD52 EWSR1 MICALL2 WASH7P LMNTD2 PPP1R16A PRRC2B PPIL2 CSNK1G2 PNPLA7 CXXC1 ARAP1 MARK4
CLPTM1 POM121C BAHD1 MPRIP ABCA2 ARFGAP1 GIT1 NPHP4 WASH6P PLEKHN1 OGFR GTPBP1 PTOV1 SYVN1 FAM229A BTBD2 KIFC3 SART1 CCDC9 ZDHHC18 GLYR1 MAML1 DDX54 UBA1 CYTH2
KLC2 AKAP17A ANO9 BRD1 GATAD2A PELP1 LRP5 CRAMP1 ZNF592 AP2A2 SUGP2 TOM1L2 CDC42BPG RAB40C ACADVL LZTS2 SNAPC4 ARHGDIA EIF4G1 HNRNPUL1 FBF1 TSNARE1 KLHL25 FURIN WASH2P
